Congenital cystic eye
Homo sapiens, Enrichr library Rare Diseases GeneRIF Gene Lists

Set type: genes associated with a disease
Resource: https://www.ncbi.nlm.nih.gov/gene/about-generif

Genes (18):
- ABCA4 (ATP binding cassette subfamily A member 4)
- AHI1 (Abelson helper integration site 1)
- CEP290 (centrosomal protein 290)
- CPLANE1 (ciliogenesis and planar polarity effector complex subunit 1)
- HSPB1 (heat shock protein family B (small) member 1)
- INPP5E (inositol polyphosphate-5-phosphatase E)
- IQCB1 (IQ motif containing B1)
- MKS1 (MKS transition zone complex subunit 1)
- NEK4 (NIMA related kinase 4)
- NPHP1 (nephrocystin 1)
- PDE6D (phosphodiesterase 6D)
- POC1B (POC1 centriolar protein B)
- POMT2 (protein O-mannosyltransferase 2)
- RPGRIP1 (RPGR interacting protein 1)
- RPGRIP1L (RPGRIP1 like)
- SOX2 (SRY-box transcription factor 2)
- SUFU (SUFU negative regulator of hedgehog signaling)
- TMEM67 (transmembrane protein 67)
